EWSR1
Homo sapiens, Harmonizome dataset Pathway Commons Protein-Protein Interactions

EWS RNA-binding protein 1. This gene encodes a multifunctional protein that is involved in various cellular processes, including gene expression, cell signaling, and RNA processing and transport. The protein includes an N-terminal transcriptional activation domain and a C-terminal RNA-binding domain. Chromosomal translocations between this gene and various genes encoding transcription factors result in the production of chimeric proteins that are involved in tumorigenesis. These chimeric proteins usually consist of the N-terminal transcriptional activation domain of this protein fused to the C-terminal DNA-binding domain of the transcription factor protein. Mutations in this gene, specifically a t(11;22)(q24;q12) translocation, are known to cause Ewing sarcoma as well as neuroectodermal and various other tumors. Alternative splicing of this gene results in multiple transcript variants. Related pseudogenes have been identified on chromosomes 1 and 14. [provided by RefSeq, Jul 2009] (NCBI Entrez Gene Database, 2130)

Link: http://www.ncbi.nlm.nih.gov/gene/2130
Set type: interacting protein
Association: protein-protein associations from low-throughput or high-throughput protein-protein interaction data
Measurement: association by data aggregation

Genes (1991):
LDHB, HMGA1, NUDT1, YWHAG, DMAP1, MED4, MTA2, CDKN2AIP, KRT19, NIPSNAP2, PSMC3, SLIRP, RPL8, LAD1, HSD17B10, FTSJ3, PSMA7, SLC16A1, EEF1E1, CHEK1, GTPBP1, TCOF1, SSUH2, RNASEH1, FASN,
RASSF5, PCBP2, DUS3L, SUV39H2, PSMA4, RPL10, SF3B2, PSMA2, MARK2, DPY30, KRT77, PRRC2C, BEND5, NOP2, PTRH2, SAFB, KRT76, PDF, PRPH, ATP5MG, NEDD4, LRRC47, RBM42, MRPS23, HELLS,
RFC3, GOLGA2, DDX50, THUMPD1, DYNLL1, RBM19, MVK, TRIP13, BARD1, STK10, DHX16, ARG1, S100A10, PSMC5, AGO1, AHNAK, FNIP1, ATP2A2, LMNA, ZNF207, FAM151B, PRRC2A, COPA, ZNF510, RPSA,
PECR, ANKRD30B, KRR1, MSH3, TXN, CSDE1, HSP90B1, SNRPB2, MORF4L2, RPL34, HAS1, PLCD3, SNRPG, CTCF, HNRNPA1L2, TUBB4B, SMC3, CALCOCO2, TUBA1C, SRSF9, TDRD5, ELF3, BEND3, CLPB, RNPS1,
GSDME, KXD1, EPB41L1, CHD1L, CSTA, TRPV5, C8orf33, CDK12, RPS28, HNRNPCL1, SFPQ, SPTAN1, HNRNPL, PEBP1, RAVER1, H2BC15, RPL35A, IPO9, NBN, UNC45A, CALML5, PPM1D, MRPS26, TSLIG2, GNB1,
IPO7, NSUN5, TRAF3, SERPINB3, POLR2G, KRT71, PAK4, PPIA, RCC1, RPS27, MRPL9, ACTN1, RPL36A, BMI1, U2SURP, MAPK1IP1L, ADD3, EIF3C, KARS1, SCAF4, ILK, NOP14, YEATS4, RPS12, NELFCD,
RFC4, NUMA1, CSNK1A1, DDX21, GCN1, TEFM, KIF2A, TRIM5, MCM5, RPN1, IFI16, NIPBL, PRP4K, TNK1, HSPA9, SMURF2, EXOSC1, NUP93, RPL14, NPLOC4, GNB3, EIF3B, DENND3, GLUD1, SMCHD1,
NLE1, PEF1, P4HB, SIK3, DDX54, HSP90AB2P, EFTUD2, UNC80, CAMK2G, PRDX6, TLN1, YBX3, WWP1, TBC1D2B, MPHOSPH10, MTPN, STAG2, PATZ1, TOP2B, RPTN, PRKCA, ECD, TNIK, TOX4, FASTKD2,
MYCBP2, EBNA1BP2, WDR36, BRI3BP, CSNK2B, USP39, AKAP8, MYO1F, NOLC1, TUBGCP2, ARGLU1, CWF19L1, EIF3D, SNRNP40, MYO1B, FXR2, UMPS, DHX15, XRCC6, HERPUD1, ACTR1A, PRCC, ZNF165, DOCK7, MCCC2,
XAB2, TULP2, EIF5B, RCC2, RPL10L, PSMB2, CAMKK2, EIF3K, PELO, RANBP2, MSH6, POLR3D, FER, ERH, ATXN3, MTMR9, POLD2, HPSE, TUBB, TNRC6B, NASP, DAZAP1, POLR2H, EML4, NUSAP1,
USP7, CUEDC2, GPC4, LSM14A, FTO, CDC23, WWP2, BID, ITGA5, SUZ12, ACOT9, SEPTIN9, FERMT1, SPTBN1, ARHGDIA, CANX, EPB41L2, PFKM, RAB37, COPG2, WBP2, ANXA7, EZR, BUD31, KRT6C,
LMO7, TNPO1, TSR1, GARS1, USP24, POLR3C, FLNC, TRIM21, KLHL12, MAP2K4, ACTR2, VPS35, ZNF512B, TMOD3, VPS26A, RBMXL2, ZC3HAV1L, AGO2, LRPPRC, YARS2, RPLP2, RPS6KA1, NOM1, MLEC, SUPT4H1,
TMED9, U2AF2, NUFIP2, TRMT61B, MIF, TPI1, TUBA1A, CTPS1, MARS1, SELENOI, SHMT1, ITCH, RPS9, ATIC, RTCA, TSLIG3B, SUMO1, GOLGB1, SYNE1, NSD2, TIA1, TLN2, KIF4A, RO60, DYNC1LI1,
KEAP1, NSF, API5, SIN3A, TMEM214, TAF1, HSPA4, TANK, HNRNPC, SNRNP70, CUL3, SLC25A6, LRWD1, RASAL3, MAP1LC3B, PACS1, MYH10, RPUSD3, MTREX, RPL36AL, EXOSC10, TIMM50, NCAPD3, RXRB, RPS2,
PHGDH, DLST, IMP3, EXOSC6, C1QBP, HMGB3, VPS33A, NTNG2, RBM45, PSMD13, VPS72, NUAK1, TMEM160, UBAP2L, SLC25A13, HNRNPUL1, MDH2, CUL4B, TRRAP, ALDH2, MATK, COBLL1, SEC23B, BTAF1, SEC31B,
PRKAB1, RBM28, RPN2, EHHADH, CCDC124, DDX24, DDX5, GABARAP, PKP1, POLR2D, IPO5, DDX42, SENP3, AZU1, LILRA3, RFC5, DDB1, HBP1, RPS21, VIM, EIF3I, ELF1, RPL22, XPO5, NACA,
SEPTIN7, CCDC86, KIF2C, TPR, ATG7, SMC2, EIF4E, PEG3, RPP38, DDX19A, SNRPD1, RPS3, MRPS15, ZFR, MRPS18C, MIDEAS, PFKP, IK, RPA2, POLR3E, DSG4, CWC15, POLR3F, RBBP6, EIF4G2,
PRKCI, PGD, TUT4, PRKAB2, PRH2, HRNR, H4C6, IQSEC1, ALYREF, HNRNPM, CTSD, KNL1, EXOSC3, PDCD6, LSM6, RPS20, PRMT5, KRT4, ZBTB1, SMARCA4, ZNF638, TMEM109, STBD1, RPL13, DSC1,
GNB4, GNAS, CFAP410, VARS2, RUVBL2, HNRNPF, FAR1, ATXN2L, FLII, SYMPK, TCEANC2, FXR1, TBK1, SRP54, TNFAIP2, PSME3, CREBBP, HYOU1, THRAP3, BYSL, COPB2, IARS1, PUF60, EIF3F, CDSN,
PDPK1, EIF1B, TSN, RNMT, RBM10, STAU1, DOCK5, DDX19B, POLB, HMGB2, ATN1, ELAVL3, KRT24, HNRNPAB, MRPS28, POLR2B, DIAPH1, EDC4, NUCLEOLIN, ADD1, MRPS31, SDAD1, METTL16, RAB33B, SPR,
NONO, CHERP, RAB11FIP5, SUPT16H, ATM, CDC73, CPAP, COXFA4, F7, UBE2M, AZI2, GTF3C1, ACTBL2, LIN7A, ENO2, PKN1, PRKACA, PLK1, DYNLL2, CLINT1, RPS6KB2, SETX, MELK, SRP72, MRPS7,
RPL13A, RBM15, CNOT3, RPS25, TMSB4Y, YWHAZ, ATP9A, RMND5B, F8, DEK, POLDIP2, HNRNPD, RPS4Y1, SMARCAD1, DHCR24, EIF2B4, PRKAA2, ZNF787, EEF1B2, YWHAE, RPS4X, PRPF8, ALKBH5, ME2, LGALS3BP,
DECR2, C19orf53, CFDP1, DHRS2, KRT8, POLD1, CPSF7, TIAL1, EP300, ATR, DDX1, SRSF6, MVP, MRE11, ACAT1, MAGT1, ZC3H15, ZFP91, KRT5, MSH2, SART1, PPP2CA, RRP1, RAD23A, MRPL48,
SRPRA, AAK1, GLA, RPL12, CYP2C8, EIF4EBP3, PUM3, HIRA, PRKCSH, PES1, IGHG2, SEC23A, GPS2, PICALM, DNAH2, ILF2, CNST, SRSF11, DHX8, DDX41, HSD17B4, ERI1, ALDH9A1, INTS6, FBL,
LACTB, SCMH1, BLZF1, ULK3, SEC61A1, ARNT, CSTF2, GULP1, MDN1, KIF11, VPS13D, CHTOP, PFN1, KLF16, PYCR3, HSPA2, ORC3, POF1B, NAT10, WDR62, CNOT1, GRSF1, WDR77, RPL6, MAP4,
UBE2L3, UHRF1, MAGEA11, CSNK2A1, CFL1, UTP14A, RECQL, EXOC2, CLTCL1, DNAJB3P, PEG10, UPF2, CUL9, EXOSC2, ATAD3A, ALDOC, NCCRP1, CHMP2A, PELP1, MAP3K11, CETP, FLG2, PRDX3, CDK2AP1, RBM12,
CAPRIN1, EPRS1, SF3B5, ASF1A, HKDC1, HNF4A, MKI67, HAX1, ANXA11, AP2A1, EIF2AK2, CAPZB, PPP1CC, TUBB1, RPL26L1, ANLN, HNRNPA1, BCKDHA, RPL24, XRCC5, TOP2A, CALR, MAPKAPK2, CALM1, TFRC,
SF3B3, MRPL22, NFATC2IP, FANCI, PDHB, RTRAF, H1-5, SMU1, LARP4, DDX39B, COL17A1, SF3A2, THEM6, NPM1, TUBA4A, SRSF1, UBR4, RBM3, RPL5, FYCO1, ZC3H11A, H1-10, USP9X, STK4, NBR1,
C11orf16, SUB1, FAM131C, ERCC1, CCT7, RPS26, HNRNPA0, DKC1, GMDS, ECPAS, SLC1A3, KCNH2, HIP1R, ZNF184, ATP1A1, RNF168, NOP16, TAF5L, WDR18, CAMK1D, ZNF326, RPS5, SEC24B, NDUFB1, SEC24C,
THBS1, LRRC40, CSE1L, PURA, NCOR1, RDX, RPL38, TSLIG3C, PDIA4, GNL3, TOE1, BPIFC, PIP, AZGP1, HSPA4L, RANGAP1, BRIX1, CCT5, MAPK3, SART3, EIF4A1, PKN2, GFAP, SMARCE1, HNRNPH1,
KPNB1, ZC3H4, WDR37, ATG4B, IGF2BP3, RRP12, CCDC91, DDX28, OAT, MNS1, VSIG8, ASF1B, SLC25A4, BRME1, HSP90AB1, IKBKE, IQCB1, HSPA12A, MAMDC2, ATP5F1C, DNAAF4, CNP, DNAJB11, RRBP1, UBR5,
EIF5A2, IGF2BP2, FUBP1, COPG1, KRT15, ACLY, COLGALT1, SNRPC, EEF1A1, EEF2, LARP1, CAT, AIMP1, EIF5A, TRMT2A, EIF3G, ITGB5, PGLS, RPS15, RAB15, AQR, NDRG1, ATG4A, CDC42, AIFM1,
RPL18, CELF2, PXN, PSMD11, PSMB4, CMAS, XPO1, RCOR1, KRT7, MRPS34, HSPA7, PSMD4, TRIM28, ILF3, FLNA, KEL, ARID1A, NEDD8, PSMD12, DNAJC7, MDFI, NIBAN2, H1-1, RALY, ERCC6L,
FLNB, RPL4, CORO1C, HNRNPR, IGHM, NINL, SLTM, STAT3, YTHDF2, KIF21A, GPKOW, MRPS12, WRNIP1, NAA38, KRT16, CCAR1, DHX38, AIMP2, TJP2, RPUSD2, SMARCD1, AP2B1, NOP58, DTYMK, CELF1,
RCBTB1, MYL12A, CXADR, YBX1, CYP4Z2P, DDX46, EXOSC5, EIF6, ARF1, MAP7, KRT18, DDX3Y, ASCC2, RNF130, CHD8, RBM39, SUGT1, STAB1, SIRT7, RBM27, ELAVL1, BUB3, PAICS, EEF1D, DECR1,
ANAPC2, RASL11B, UBE2O, SERBP1, RPL23, EIF4B, MRPL12, SNRNP200, H1-4, DOK1, MRPL11, DSP, HSPE1, ESYT1, RBM7, EIF3CL, MRPS17, NACC1, CPT1A, RPS13, PPP1CA, EZH2, KRT33B, SQSTM1, DNM1L,
SKIC8, EHD4, ANKFY1, HTATSF1, TSPAN3, CAMK2D, HADHA, XPNPEP3, ERCC5, AAMP, LAMB2, STK24, TRMT1L, PRPF6, MARCKS, SSB, SDHA, AHCY, ECT2, IGKV1-5, POU4F1, TSR2, PNN, EIF3L, RPL30,
CHCHD1, PSMC4, RPL19, AGO3, NF1, RPL28, CD177, KRT9, DHX57, CEBPA, GSTP1, HS2ST1, DPF2, RIOK2, RPL29, EPB41, SNX12, TCEAL1, HSDL2, ZCCHC8, PRDX2, HADHB, TUBG1, PPIL4, ASAH1,
CCT3, CCT2, E2F8, HLA-B, LYAR, SRSF2, WDR33, ESF1, SAFB2, XRCC1, ZRANB2, DDX17, EPDR1, DDX39A, PSMC1, FN1, MYOZ2, POLRMT, MYO15B, H2BC21, PDIA3, TFG, EEF1A2, SYK, ATP5F1A,
ABCF3, UBL4A, FUBP3, SLC1A1, GYG1, MARK4, GPATCH4, RPL27A, HNRNPH2, SMN2, H1-3, CPSF6, CNOT12, BMS1, TENM3, MTCH1, SIK2, RBM17, NSUN4, TRIP12, NOP9, RPS4Y2, MPG, PRPF39, RPL11,
ZCCHC3, PSMC6, DLAT, KANSL1, HACD3, RPLP0, POLR2E, CD81, RPS15A, PSIP1, MED12, NPPB, RALYL, RAD18, WDR11, WDR5, TTN, PRPF19, SNU13, CUL1, S100A11, RPL23A, NSRP1, VTN, SSR4,
DIDO1, ABCF1, GTF3C4, VPS33B, ALB, TCIRG1, DRG1, GTF2B, PSTPIP2, SMAD6, ACTL6A, RANBP6, PRKAG2, RTCB, RAB7A, KBTBD6, DDX55, ZC3HC1, PABPC1, ATP5F1B, PRKAR2A, ACTR3, HEXIM2, HAUS7, CPSF3,
PLEC, EEF1G, TRIM45, EIF2S2, HSP90AA1, MOV10, PSMB1, AMPD1, MYBBP1A, MPP2, CAMSAP3, CD2BP2, ARFIP1, EHMT1, MRPL15, GRB2, PUS7, NME1, PLSCR1, SCRIB, BUB1B, TGM3, NIP7, TWF1, PCNA,
IQGAP2, TMC1, SRSF4, RPS27L, RPL7A, BAG4, LONP1, TRMT6, SRP9, FAF1, RAB1A, MMP2, CSTF1, SRC, SEH1L, RBM22, UBB, METTL17, CKAP4, CCNB1, PNPLA6, MPO, SPEN, QPCT, RBM4B,
SNRPA1, HSP90AA2P, AURKB, TJP1, TNK2, GABARAPL2, KRT27, RBBP7, TUBGCP4, CHTF18, LTV1, EIF2D, HP1BP3, CIZ1, RPS24, NEK1, CPSF1, RBM12B, KRT10, PRTFDC1, PIM1, DDX6, LRRC15, TMED2, KHDRBS2,
RPS6KA4, EPPK1, RACGAP1, BCAS2, RPS7, DDA1, DNAJB1, IRGQ, EXOSC7, MAT2A, SCYL2, UBD, RPL7L1, SKIC3, TGM1, PSMD1, KRT2, HNRNPK, DNAJA2, PCNT, RASSF1, NEK9, EPS8L2, LUC7L, KRT80,
SMARCC2, GNB2, TFAM, GUCY2F, PUS1, RAD21, SALL2, POLD3, TRMT61A, CBR3, ACOX1, SREK1, INTS1, EIF3H, LAS1L, BRD4, ELAVL4, OBSL1, MCM4, DAP3, RNF32-DT, LETM2, PPP1R10, SSBP1, BCLAF1,
MRPS27, USP11, JUP, GSK3A, SHROOM3, PRUNE2, SRRM1, UBAP2, BRD8, ACACA, SF3A1, KRT14, CKAP5, DDX23, EXOC5, RBM4, LIMS1, FNTA, IQGAP1, MRPS22, MTCP1, GPI, SURF4, MRPS18B, BUD23,
MYL6B, RPL31, KHDRBS1, SNAPC4, RBBP4, LIN28B, SRSF10, DDOST, GTF2E2, LUC7L3, RFC2, CDK9, RPS23, GEMIN6, HNRNPDL, VPS51, UTP23, LSM1, CEACAM5, CTNNA1, S100A7, LSM12, ANK2, RHOXF2, MRPS9,
NUDT16L1, SFI1, YWHAQ, AFG2A, KRT1, FOXK1, HNRNPU, EP400, PRPF31, RPL15, ANP32A, UFL1, NOC3L, GEMIN5, WDR6, RAB3GAP2, TAF15, RFC1, CUL5, MACF1, LUC7L2, MBD3, CCDC59, SMC4, RPA3,
PPP2R2B, NUP214, GUF1, RAMAC, DYNC1I2, RPL7, ZBTB7C, ABT1, HSPB1, ARRB1, ERAL1, COPB1, CUL4A, RPS16, FLI1, ANP32B, PRKAA1, GTF3C2, MRPS14, KRT6A, CLTC, SUPV3L1, EPAS1, RPL10A, U2AF1,
H1-2, CKB, TDRD3, KCNAB2, SMARCB1, MGME1, KPNA2, NUP155, TBKBP1, PGK1, HDAC3, LDHA, RPL27, PRPF3, SRSF3, MAP7D1, FHOD1, NFKB2, KYAT3, ACTA2, RPL18A, ATG3, PABPN1, HSPA1B, TRA2B,
DNAJC9, GAR1, YBEY, MYL6, NUP153, CAVIN1, LRRC1, DNAJC10, DYNC1H1, GTF3C3, YTHDF1, CDK3, UBA52, WDR48, TPGS2, ATP5PD, MGMT, MSC, H3-3A, GANAB, RPL35, LSM7, SLC27A2, PARP1, CTSA,
RAN, CMSS1, FAU, GVINP1, ESYT2, EIF2S3, DDB2, ANAPC1, NCAPH, NSMAF, NOB1, CAPZA1, BRD2, MICU1, LSM2, NRG1, EXOSC4, PRPF4, GRB7, MYO1C, LLGL1, SERPINB13, SMNDC1, GTF2I, HERC2,
GMPPA, TBL2, SNRPE, MED12L, EIF4G3, CUL2, SLC3A2, PNKP, UBN1, POLDIP3, KCNMB1, RBM15B, PPA1, CMC4, RFX1, CARD10, RBM34, ATP6V1G2, PTCD3, DARS1, ARFGEF2, ESRP2, DNAJC13, SERP2, GTF2E1,
TRAP1, ANXA2, ATG16L1, CRKL, CDC16, RAE1, S100A16, EMG1, EIF4A2, NAP1L1, RNF17, TUBA1B, CCT6A, LENG9, LIMA1, MTA3, RAD50, RPS17, RPS29, PYGL, ARHGEF2, CENPV, RPL37A, POLG, CNOT10,
GPBP1L1, EHD1, GM2A, HSPA5, LARS1, PRDX1, HMGN4, AURKA, DNAJA1, DLD, ACADM, RNASE3, POLR1C, PDLIM7, SERPINB4, BUB1, QARS, NELFE, CCDC7, SLC22A24, MRPL18, EIF3A, SPATS2L, CLASP1, POLR1G,
HAT1, MAD1L1, ORC2, LSM3, SNRPB, RPL17, TSLIG3A, IMPDH2, MRPS2, TRIM25, STK3, HARS2, KTN1, PPP2R1A, RBBP5, MCM3, STIP1, C18orf32, TP53, SRSF5, NARS2, MAGEE2, SYNCRIP, DDR1, SRP68,
CHD4, HSPA6, USP34, PABPC4, NCOA7, PGAM2, DOK7, GSK3B, CRYBG1, SGPL1, H2AX, ROCK2, ALDH3A2, WBP4, DGAT2L7P, TMED7, SLC25A3, PUS7L, INTS8, RPA1, SRSF7, NDUFV1, GORASP2, ACTC1, RIF1,
TUBA3C, KRT78, YTHDF3, LAMA5, RPS6, PSMA6, PHF3, CDK4, KRT75, SPI1, ALKBH7, KRT17, TRIM11, MICU2, HDAC2, HSPA1L, ACTB, PSPC1, H2AC4, RPL3, PAIP2, KRT31, TMED10, BAD, CALD1,
TPX2, GATAD2A, H2AZ2, LARP1B, UBE2S, LSM4, NQO2, FBXO22, LRRC59, PDXK, TARDBP, TRIM29, CDC27, MTDH, GLO1, ELP1, USO1, DNM2, SLK, PGAM5, TRMT112, MRPL17, CAND1, SSBP2, TUBGCP3,
FANCD2, METTL1, PLOD1, MYH9, DOCK8, PRPF38B, HLTF, PDCD6IP, PIP4K2A, SNRPF, MAP1LC3A, NAP1L4, MED1, FAM91A1, SMARCA5, LSM14B, SLC25A5, FLG, PIGK, RPP30, S100A9, MAP4K4, MAPK11, WDR45B, STRAP,
TRIM56, NBPF3, TSG101, ARCN1, SERPINB2, GLYR1, FAM120A, HARS1, GNPDA1, SEC61B, SCAF11, SAP30BP, RRS1, CAD, PCBD1, ELK1, ACTN4, PSMB5, RARS2, BMP2K, SRPX, WDFY3, FEN1, FLCN, RAB39A,
PPIG, YLPM1, TANC2, PSMC2, HDAC1, WT1, EIF2S1, DHX9, HSPA8, GPC6, DHX30, NELFA, TF, ITPK1, PWP1, EPB41L3, H2BC13, KRT35, ETV6, DDX3X, CTSG, SNW1, NCOA5, KRT13, LSG1,
CHLSN, NOC4L, MAPK8, MAZ, VCP, EIF3M, PGGT1B, MTHFD1, KCNAB1, TAGLN2, NOC2L, PUM1, NUDT16, PDHX, SET, DDX27, MRPL41, AHSA1, KRT6B, LCOR, NUP107, BAZ1A, PCMT1, MAPK1, TMEM126A,
CSTF3, PRKCD, MYH14, CARM1, PHB1, S100A8, ENO1, TTBK2, DDRGK1, NDUFA5, G3BP2, YWHAB, RBMX, MED16, EXOC7, SRRT, SPART, POU5F1, SF1, TECR, SF3B4, COPS6, RSL1D1, HNRNPA3, EMD,
RPL32, RBM14, TOP1, MTHFD1L, NDC80, LUZP2, GTF3C5, MAP1A, DMRTB1, CWF19L2, GTPBP10, PRKDC, SAMHD1, SHOC2, HDAC6, SRF, UPF1, SMAD4, PTBP1, EXOSC9, SF3B1, RPS19, POLG2, NFKB1, EIF4H,
STRBP, FUS, PARVB, HMGB1, DBR1, ABCD3, DARS2, ANXA4, BCAP31, PRKAG1, MTAP, KCTD12, PFN2, CCT4, AP2M1, LIN7C, RPS14, TRIM37, AGT, PCM1, DIS3L2, INTS3, PTBP2, FOXK2, CTNND1,
TFPI, TONSL, RFX5, SRPK2, RPS6KA6, NUP210, PTBP3, RNF2, SYCP2, PLOD3, MAP2K7, ESR1, BRD7, ATP1A2, PLRG1, IRS4, UCHL5, CNN3, TRIM41, SMC1A, DSC2, MYO6, RBM26, MAP1B, HBA2,
NELFB, POLR2C, PPFIA1, IRF3, OXSR1, MTFMT, IGF2BP1, ATP5F1D, TP53BP1, FGFBP1, SMARCAL1, PSMD3, TRA2A, TBL1XR1, RPS10, SNRPA, NOP53, RPLP1, ZNF383, MARK3, POP5, LIG3, CDC5L, NOA1, HIC2,
DDX56, NUP88, MAP1S, SEC24A, NUF2, APOBEC3B, FARP1, COPS5, VDAC2, LARP4B, CAPG, POP4, DUT, ANXA1, CNBP, PATL1, RPS3A, AGL, IDS, KRT85, HECTD1, PHB2, TMPO, DCAF1, PSMD2,
POLR2I, KIFC1, GART, KCND3, CCT8, POFUT2, NKRF, A1CF, KRT82, PDIA6, HPRT1, TRUB1, PPP3CB, SCAF8, YTHDC2, CDC20, POLR3B, VPS36, COPE, G3BP1, MAPK14, NIPSNAP1, ALDH1B1, AP1B1, GRWD1,
PPL, SNRNP27, RUVBL1, GEMIN4, PKP3, HEXIM1, LGMN, H1-0, SRPK1, CMYA5, SMARCC1, ARHGEF1, PHF5A, RBPMS, TCP1, HUWE1, UBE2N, DFFA, HNRNPUL2, CSNK2A2, KRT3, BANF1, POLR2A, PTK2B, SUPT5H,
THAP1, GABARAPL1, NMT1, BCL2L2-PABPN1, POP1, ETF1, PARVA, UTP3, DYNC1LI2, PCBP1, HNRNPH3, ASCC3, AUH, VCAM1, BTK, RACK1, DEPDC7, CHD3, NIF3L1, CAVIN3, EPB41L5, SOX15, SND1, HSPD1, ADNP,
TUFM, MARCKSL1, POLR1A, XRN2, CHCHD2, DCUN1D1, GAPDH, PARP2, SMAD1, PPP1CB, GPRC5A, PNO1, AKAP1, EIF2AK4, SFN, MRM1, RRP1B, MATR3, MRPS35, KAT5, LYZ, POLR3A, H2AJ, DSG1, RPS8,
ELF2, YY1AP1, KHSRP, SRRM2, ASPH, GYS1, EIF4A3, NSUN2, UBTF, ZC2HC1A, AGBL1, DCTN2, ITGA4, MRPS16, MOGS, HDLBP, NCBP1, RARS1, SERPINH1, MRPL40, LANCL1, USP10, MNDA, CLIC1, PTCD1,
SHC1, HBS1L, RPL26, RPS6KA3, PBXIP1, NCAPD2, DDX20, TFB2M, KDM1A, COA6, APEX1, NXF1, PKM, TBC1D15, SRP14, TMED1, CPSF2, SNX2, EIF3E, SHMT2, GSN, PRDX4, RPS18, ENAH, SNRPD2,
ZC3HAV1, TARS2, GNL2, MCAT, PRMT1, TICAM2, SEPTIN2, ATP5PB, NME2, RPL36, RPL21, MRPS11, GTPBP4, DDX18, TEX10, RPS11, GGH, SDHB, DCD, GAK, PLS3, CBS, GMPS, TUBB2A, RPL37,
FMR1, NOP56, NUDC, ARSB, FIP1L1, HSPH1, RNF183, NUDT21, DNAH1, ATP5PO, PRKCZ, RPF2, DHX36, RFX3, UBA5, BZW1, SNRPD3, UBC, EIF4G1, NARS1, DIS3, RCN2, YAE1, CIRBP, LGALS7B,
BNIP3L, HNRNPA2B1, ANAPC7, DDX47, EXOSC8, ECH1, HNRNPLL, CSTB, SFXN1, SRPRB, EXOC4, THOC6, DBN1, CCDC88C, ZDHHC3, SF3A3
